# positive regulation of neuron migration (GO:2001224)

Organism: Homo sapiens
Source: miEAA, GO Annotations indirect mature

microRNAs (279):
hsa-let-7a-5p, hsa-let-7b-5p, hsa-let-7c-3p, hsa-let-7c-5p, hsa-let-7d-5p, hsa-let-7e-5p, hsa-let-7f-5p, hsa-let-7g-5p, hsa-let-7i-5p, hsa-miR-1-3p, hsa-miR-103a-3p, hsa-miR-106b-5p, hsa-miR-107, hsa-miR-10a-5p, hsa-miR-10b-5p, hsa-miR-1178-5p, hsa-miR-1182, hsa-miR-1200, hsa-miR-1203, hsa-miR-1207-5p, hsa-miR-1226-5p, hsa-miR-1228-3p, hsa-miR-1229-3p, hsa-miR-1229-5p, hsa-miR-124-3p,
hsa-miR-1243, hsa-miR-1247-3p, hsa-miR-1277-5p, hsa-miR-1281, hsa-miR-129-5p, hsa-miR-1291, hsa-miR-1293, hsa-miR-1301-3p, hsa-miR-1324, hsa-miR-1343-5p, hsa-miR-135a-5p, hsa-miR-135b-5p, hsa-miR-136-5p, hsa-miR-147a, hsa-miR-149-5p, hsa-miR-150-5p, hsa-miR-155-5p, hsa-miR-17-5p, hsa-miR-183-5p, hsa-miR-185-3p, hsa-miR-186-3p, hsa-miR-188-5p, hsa-miR-18a-3p, hsa-miR-190a-3p, hsa-miR-1914-3p,
hsa-miR-192-5p, hsa-miR-194-3p, hsa-miR-196a-5p, hsa-miR-196b-5p, hsa-miR-197-5p, hsa-miR-19a-3p, hsa-miR-19b-3p, hsa-miR-21-5p, hsa-miR-210-3p, hsa-miR-2114-5p, hsa-miR-215-5p, hsa-miR-218-5p, hsa-miR-222-3p, hsa-miR-223-3p, hsa-miR-25-5p, hsa-miR-27a-3p, hsa-miR-27b-3p, hsa-miR-29b-2-5p, hsa-miR-30a-5p, hsa-miR-30b-5p, hsa-miR-30c-5p, hsa-miR-30d-5p, hsa-miR-30e-5p, hsa-miR-3126-5p, hsa-miR-3132,
hsa-miR-3144-5p, hsa-miR-3149, hsa-miR-3150a-3p, hsa-miR-3150b-3p, hsa-miR-3151-5p, hsa-miR-3163, hsa-miR-3165, hsa-miR-3166, hsa-miR-3173-5p, hsa-miR-3175, hsa-miR-3184-5p, hsa-miR-3191-3p, hsa-miR-3194-3p, hsa-miR-32-5p, hsa-miR-320a-3p, hsa-miR-320b, hsa-miR-320c, hsa-miR-320d, hsa-miR-323a-5p, hsa-miR-324-5p, hsa-miR-326, hsa-miR-328-3p, hsa-miR-330-5p, hsa-miR-335-3p, hsa-miR-335-5p,
hsa-miR-338-3p, hsa-miR-339-5p, hsa-miR-3620-3p, hsa-miR-363-5p, hsa-miR-3680-3p, hsa-miR-3689d, hsa-miR-369-3p, hsa-miR-3714, hsa-miR-377-5p, hsa-miR-378a-3p, hsa-miR-378b, hsa-miR-378c, hsa-miR-378d, hsa-miR-378e, hsa-miR-378f, hsa-miR-378h, hsa-miR-378i, hsa-miR-378j, hsa-miR-3907, hsa-miR-3915, hsa-miR-3928-3p, hsa-miR-3936, hsa-miR-3942-3p, hsa-miR-410-3p, hsa-miR-421,
hsa-miR-422a, hsa-miR-423-3p, hsa-miR-423-5p, hsa-miR-4253, hsa-miR-4257, hsa-miR-4272, hsa-miR-4278, hsa-miR-4283, hsa-miR-4289, hsa-miR-4299, hsa-miR-4320, hsa-miR-4324, hsa-miR-4327, hsa-miR-4429, hsa-miR-4456, hsa-miR-4458, hsa-miR-4468, hsa-miR-4475, hsa-miR-4483, hsa-miR-4489, hsa-miR-4492, hsa-miR-4498, hsa-miR-4500, hsa-miR-4505, hsa-miR-450b-5p,
hsa-miR-455-3p, hsa-miR-4638-3p, hsa-miR-4651, hsa-miR-4652-5p, hsa-miR-4662a-5p, hsa-miR-4666b, hsa-miR-4667-5p, hsa-miR-4698, hsa-miR-4700-5p, hsa-miR-4710, hsa-miR-4720-5p, hsa-miR-4728-5p, hsa-miR-4731-5p, hsa-miR-4736, hsa-miR-4738-5p, hsa-miR-4756-3p, hsa-miR-4760-3p, hsa-miR-4761-3p, hsa-miR-4763-3p, hsa-miR-4784, hsa-miR-4800-3p, hsa-miR-5001-5p, hsa-miR-5002-5p, hsa-miR-5011-5p, hsa-miR-5047,
hsa-miR-507, hsa-miR-5089-5p, hsa-miR-5194, hsa-miR-541-3p, hsa-miR-544b, hsa-miR-548q, hsa-miR-552-3p, hsa-miR-552-5p, hsa-miR-557, hsa-miR-5589-5p, hsa-miR-568, hsa-miR-5691, hsa-miR-5787, hsa-miR-580-5p, hsa-miR-604, hsa-miR-605-3p, hsa-miR-6077, hsa-miR-608, hsa-miR-6083, hsa-miR-6086, hsa-miR-6132, hsa-miR-615-3p, hsa-miR-619-5p, hsa-miR-624-3p, hsa-miR-637,
hsa-miR-647, hsa-miR-6499-3p, hsa-miR-6504-3p, hsa-miR-6506-5p, hsa-miR-6507-3p, hsa-miR-6516-5p, hsa-miR-654-5p, hsa-miR-659-3p, hsa-miR-664a-3p, hsa-miR-6731-5p, hsa-miR-6732-5p, hsa-miR-6734-5p, hsa-miR-6736-3p, hsa-miR-6738-5p, hsa-miR-6745, hsa-miR-6748-3p, hsa-miR-6748-5p, hsa-miR-6752-5p, hsa-miR-6756-5p, hsa-miR-6757-3p, hsa-miR-6762-3p, hsa-miR-6763-5p, hsa-miR-6766-5p, hsa-miR-6769a-5p, hsa-miR-6769b-5p,
hsa-miR-6775-3p, hsa-miR-6778-3p, hsa-miR-6782-5p, hsa-miR-6789-5p, hsa-miR-6799-3p, hsa-miR-6805-3p, hsa-miR-6808-5p, hsa-miR-6810-5p, hsa-miR-6818-5p, hsa-miR-6824-5p, hsa-miR-6825-5p, hsa-miR-6834-5p, hsa-miR-6836-5p, hsa-miR-6839-5p, hsa-miR-6842-3p, hsa-miR-6842-5p, hsa-miR-6847-5p, hsa-miR-6851-3p, hsa-miR-6851-5p, hsa-miR-6862-5p, hsa-miR-6873-5p, hsa-miR-6875-5p, hsa-miR-6880-5p, hsa-miR-6893-5p, hsa-miR-7110-5p,
hsa-miR-7151-3p, hsa-miR-7152-3p, hsa-miR-7155-5p, hsa-miR-7156-3p, hsa-miR-744-5p, hsa-miR-762, hsa-miR-7845-5p, hsa-miR-7847-3p, hsa-miR-7854-3p, hsa-miR-7855-5p, hsa-miR-7978, hsa-miR-8065, hsa-miR-8066, hsa-miR-8069, hsa-miR-8071, hsa-miR-8085, hsa-miR-8089, hsa-miR-876-3p, hsa-miR-877-3p, hsa-miR-889-5p, hsa-miR-9-3p, hsa-miR-92a-2-5p, hsa-miR-92a-3p, hsa-miR-92b-3p, hsa-miR-939-5p,
hsa-miR-940, hsa-miR-942-3p, hsa-miR-96-5p, hsa-miR-98-5p
